Transcription factor: ZNF620 (zinc finger protein 620)
Species: Homo sapiens
Database: ChEA3 tissue library, fibroblast
Content: genes co-expressed with the factor in samples of this tissue

Co-expressed genes (300):
SCIMP, TTYH1, MCF2L2, MYCBPAP, RP11-307A17.2, HAMP, CYP2B7P, FAM221A, SGSM1, CEACAM1, SFXN2, KCNE3, GFI1B, DNAAF1, TMEM105, CCL22, KLHL6, FUT9, DFFB, PTCHD1, ZC3H12D, POLN, GPR82, PCDHA9, RCSD1,
CTD-2521M24.4, C2orf81, IZUMO1, MEFV, SIGLEC11, NIBAN3, TRPV3, IPO5P1, CEACAM22P, PDE6A, TRIM58, FFAR4, TDRD12, IKZF3, RSPH10B2, TTC16, CFAP97D1, ZIM3, CDH17, CRIPTO3, RSPH10B, SPN, OR13I1P, NIM1K, NPY6RP,
RP11-124D2.7, PAEP, SMYD4, ZNF674, LRRC74B, SLC13A5, SLFN12L, LRMDA, TCF23, SACK1F, TRIM73, NLRP12, PPP5D1P, BICDL1, AGBL1, PLEKHD1, AC073065.3, GLB1L3, TMEM236, VAV1, TAF1L, ITK, ATP6V0D2, MTFMT, CCDC198,
WDR97, CHST6, AC004953.1, MAST1, AC110926.4, CD84, MORN3, INO80C, C5AR2, FCAR, HAP1, MACROD2, RP11-339B9.1, STMND1, HMGN2P46, SLC19A3, RP13-130D24.1, ST18, CASP10, SLC26A8, IZUMO2, CATSPERG, XPNPEP3, OTUD6A, TMEM191C,
CCDC27, FBXO24, ZNF829, CABP4, TNFRSF9, BEAN1, INGX, RP11-515E23.1, RIMS2, PTPN7, RP11-44F14.1, MYLK3, ZNF626, RP1L1, ZNF396, ADGRG2, DUOX1, RPS20P22, PRRG4, WNT9B, RPS6KA5, ZNF713, CFAP107, CCL28, CYP27C1,
BNIP3P37, FCRL2, KIR3DX1, TNFSF14, FRRS1L, ZNF814, NOS1, RP11-231P20.2, PMCHL1, YWHAQP5, NYAP2, BDH1, CSTL1, TMEM145, FER1L5, STAG3L3, IYD, KCNG4, SERPINA10, GABPB2, TTC22, SEC14L4, VSIG1, PLA2G4C, CTC-281F24.3,
AC156455.2, SMPD3, TMEM213, AKR1D1, PINLYP, IGSF6, TMEM266, ELOVL7, FBXW12, CLEC7A, INPP5B, RIMKLA, GTF2IP7, PIGR, C5AR1, LRRD1, ASB18, STAP2, DLEU1, CRYZL1, CACNG8, PRR19, CYP2B6, SLC47A1, CFAP74,
TSLIG3C, ABHD1, RASSF6, ARHGEF15, PTGR2, ZNF850, MTCO1P15, MYO1F, PRSS40A, ATP1A4, ZNF843, AL353898.1, SLC34A2, ITGA2B, CTD-2554C21.2, PLA2G2D, ATCAY, GRM7, SULT2A1, RNF125, FAM227A, CLEC4M, DRC3, GP2, TMC2,
HTR1D, PCDH11X, SEC14L6, FAM9B, FADS6, ANKLE1, SLC68A1, PYGM, TRMT10B, C12orf60, PDE6B, FAM153CP, CIITA, DIRAS2, ARHGAP8, TERB1, XRCC2, MSANTD1, HERC2P5, ISG20L2, SYT5, AL354828.2, ZNF37A, GABRG3, ELAVL2,
PLIN5, CD22, ACBD7, CTB-134H23.3, DHODH, ADIPOQ, ACOXL, HERC2P8, ZNF8, DMC1, MATK, LRIG2, ARL11, OCLN, SLC14A2, ACOT11, CTD-2547L16.3, RP11-551L14.4, ZNF551, BPHL, DGKB, SYK, LILRB1, ETFBKMT, SDR42E1,
CFAP221, PHYHD1, ACSM2A, GGT6, ANKRD45, APOC1P1, CLNK, FMC1, ZNF383, TBC1D27P, AARD, NOS2P3, ZNF665, TASL, CTC-539A10.7, METTL2B, GREB1, HOGA1, ZNF714, LRRC37A9P, ZNF716, LINC03042, SCARF1, CCDC200, C17orf75,
AC012454.4, CCDC150, RP13-198D9.4, ADAM29, ANXA13, LILRB5, DFFA, PSPN, CSF3R, DPY19L1P1, MDS2, ACER1, ISLR2, ZNF233, ZNF157, CA5A, PDE4C, STK33, CTCFL, CD209, NPHS1, DAND5, HLA-DQB1, FCN1, FAM9C
